Angiopoietin-1 (ANGPT1)
Therapeutic Target Database, clinical trial target

Gene: ANGPT1
Synonyms: Angiopoietin1; ANGPT1; ANG1; ANG-1
Class: Fibrinogen protein
Function: Binds and activates TEK/TIE2 receptor by inducing its dimerization and tyrosine phosphorylation. Plays an important role in the regulation of angiogenesis, endothelial cell survival, proliferation, migration, adhesion and cell spreading, reorganization of the actin cytoskeleton, but also maintenance of vascular quiescence. Required for normal angiogenesis and heart development during embryogenesis. After birth, activates or inhibits angiogenesis, depending on the context. Inhibits angiogenesis and promotes vascular stability in quiescent vessels, where endothelial cells have tight contacts. In quiescent vessels, ANGPT1 oligomers recruit TEK to cell-cell contacts, forming complexes with TEK molecules from adjoining cells, and this leads to preferential activation of phosphatidylinositol 3-kinase and the AKT1 signaling cascades. In migrating endothelial cells that lack cell-cell adhesions, ANGT1 recruits TEK to contacts with the extracellular matrix, leading to the formation of focal adhesion complexes, activation of PTK2/FAK and of the downstream kinases MAPK1/ERK2 and MAPK3/ERK1, and ultimately to the stimulation of sprouting angiogenesis. Mediates blood vessel maturation/stability. Implicated in endothelial developmental processes laterand distinct from that of VEGF. Appears to play a crucial role in mediating reciprocal interactions between the endothelium and surrounding matrix and mesenchyme.

Drugs by highest clinical status
Phase 3: Trebananib; AMG 386 (modulator)
Phase 1: AMG 780 (modulator)
